Organism: Bos taurus
Source: Gene Ontology annotations
Aspect: cellular component
Evidence codes: IEA electronic annotation

Genes annotated directly (1):
- MAG (myelin associated glycoprotein): located in, IEA

GO term: myelin sheath adaxonal region
The region of the myelin sheath nearest to the axon.
Identifier: GO:0035749
Parent terms: is a cellular anatomical structure; part of myelin sheath
